nucleic acid binding
Rattus norvegicus, Gene Ontology annotations

Binding to a nucleic acid.

Identifier: GO:0003676
Parent terms: is a binding
Child terms with annotated genes: transcription regulatory region nucleic acid binding (1195); DNA binding (2061); RNA binding (2265); DNA/RNA hybrid binding (5); annealing activity (13)
Aspect: molecular function
Further genes annotated only to more specific terms: 3702
Evidence codes: EXP inferred from experiment; IBA biological aspect of ancestor; IEA electronic annotation; ISO sequence orthology

Genes annotated directly (2):
- Sprn (shadow of prion protein): enables, IBA; ISO
- Ppp1r9b (protein phosphatase 1, regulatory subunit 9B): enables, EXP PMID:18028445

Genes annotated directly: enables, IEA (592):
Pno1, Sugp1, Srsf19, Sltm, Rexo2, Nova2, Ssb, Mex3d, Jrk, Pcbp3, Rnase3, Hnrnpr, Rbm5, Zmat1, Rbms2, Zfhx2, Pcbp1, Dnajc17, Rnase6, LOC100912568, Rps18l5, Xrn1, LOC120096281, Ankhd1, Zcchc10,
Rbmx2, Srsf11, Celf5, LOC134484954, Ddx10, Nfx1, Isg20l1, Eif4a1, Snd1, Mettl5, Uhmk1l1, Sf3b6, Nova1, LOC134484073, Rbm4b, Rbm33, Rnase9, Rps18l2, Rbm28, Celf6, Neil3, Rnase12, Pprc1, Zcchc9, Nars2,
Endog, Skic2, Ddx46, Rnaseh2a, R3hdm1, Tdrkh, Rpa1, Ddx6, Ddx27, Tigd5, Wdhd1, Rnase1l2, Pabpn1l, Rnaseh1, Khsrp, Zcchc2, Dhx15, G3bp2, Pabpc5, Zfr, Ighmbp2, AABR07055527.1, Pop7, Pabpc2, Nup35,
Rbfox3, Rbm11, Eif4a2, Rbmxl1, Marf1, Aggf1, Fblim1, ENSRNOG00000063783, Mthfsd, Rbm39, Nars1, Alyref, Dars2, Dhx9, Piwil4, Krr1, Cmtr1, Tfip11, Aarsd1, Zmat2, Hnrnpk, AABR07048397.1, Ddx19b, Dhx37, Rbm18,
Sf3b4, U2af2, Srsf7, Larp6, Pnpt1, Ssbl1, Zfp622, Zfp830, Ddx1, Eif4a3, Nxf1, Zmat4, Zfr2, Exd2, Gpatch4, Rbm47, Mterf1, Sf3b3, Matr3, LOC134481922, Mex3c, Enpp1, Tsen34, Rnps1, Hnrnpd,
Ddx20, Rbms3, Rnase1, Wbp4, Trmt11, Cnot8, Enpp2, Dazap1, Hemk1, Uhmk1, Tut1, Eif4h, Rbpms, Tra2b, Dhx57, Rnase1l1, Pabpn1, Brip1, Tra2a, Ago4, Srsf9, Rbm45, Tex56p, Npm1, Rbmxl1b,
Pogk, Zfp638, Trmt2a, Msi2, Ddx28, Snrpb2, Sf3a3, A1cf, Zfp407, Cpsf1, Fancm, Nynrin, Tefm, Elavl4, Nono, LOC134478918, Ptbp2, Nxf2, Tut7, LOC120099267, Puf60, Cpeb1, Fxr1, Lin28b, Rbm38,
Tsen2, Srek1ip1, Rnase10, Enox2, Cnbp, Rtl4, Polq, Syncrip, AABR07072108.1, Pcbp2, Fmr1, Hnrnpab, Rnase17, Htatsf1, Ddx17, Rbmxl2, Ddx11, Zcchc4, Tdrd9, Rbm22, Trex2, Rps18l3, Isg20, Gpkow, Pnma3,
Zcchc14, Zcrb1, Fubp1, Piwil1, Ddx59, Ddx43, Ddx31, Zfp184, LOC134484302, Pogz, Dhx38, Nifk, Pabpc1l2b, Piwil2, Aars1, Hnrnpa1, Ddx60, Gtf3a, Cpeb4, Brap, Recql, Snrpc, Hltf, Myef2, Rbmy1j,
Cstf2, Rbm25, Zcchc7, Khdrbs3, Snrnp200, Rbm20, Carhsp1, Alkbh8, Pspc1, Scaper, Esrp2, Rbm17, Gin1, Synj1, Setd1a, U2surp, Rbbp6, Ptbp3, Nelfe, Gpatch3, LOC134482856, Rnase4, U2af1, Zdbf2, Dhx36,
Rex2l2, Tnrc6a, Tut4, Ddx56, Rnase11, Dhx40, Rbm14, Srsf4, Igf2bp3, Fxr2, Srsf5, Tnrc6c, RGD1561230, Ythdc2, Celf1, Ddx52, Ddx39b, Recql5, Qki, Rbm27, Mterf3, Srsf3, Hnrnph1, Srsf6, Safb,
Hnrnpa2b1, Rbm12b, Scaf4, Ddx41l1, Tsen15, Toe1, Hdlbp, Spen, Hnrnpm, LOC134485113, Raly, Pnldc1, G3bp1, Upf3b, Srsf12, Celf3, Ddx25, Mterf2, Dnajc21, Scaf8, Dars1, Polr2g, Mex3b, Lin28a, Recql4,
Abt1, Ddx54, Rcan2, Mapda, Pinx1, Rbmx, Dhx30, Larp4b, Zrsr2, Hnrnpl, Ddx24, Hnrnpa3, Ewsr1, Rpp25, Raver2, Zcchc24, Cstf2t, Gpank1, Ascc3, Safb2, Rig1, Ttc14, Snrnp70, Dhx33, Pabpc1l2a,
Cpsf4l2, Khdrbs1, Rps18l1, Gpatch8, Dnd1, Fus, Hnrnpc, Zfp346, Rexo1, Csdc2, Tigd2, Zfp385b, Cherp, Pcbp4, Neil1, Aars2, Esrp1, Nucleolin, Zcchc8, Eri1, Dhx29, Neil2, Lemd3, Srek1, Hnrnph2,
Zmat3, LOC100359916, Csde1, LOC120099250, Celf2, Akap17a, Hnrnpll, Rrp7a, LOC100911361, Rbm15b, Pabpc4l, Sf1, Nxf7, Zranb3, Ptbp1, Synj2, Nkrf, LOC134485158, Supt6h, Zcchc17, Ppie, Zfp593, Rexo5, Isg20l2, Grsf1,
Rbm48, Exosc10, Zfp385d, Rbm8a, Rbm4, Rnpc3, Rbfox1, Cirbp, Ear1l1, Rtl3, Rbm46, Akap1, U2af1l4, Ddx42, Taf15, Pole, Ddx18, Trnau1ap, Rbm19, Ddx55, Rbm31y, Rnase13, Cpsf4, Zfp385a, Tcea1,
Akap17b, Rbm43, Ddx4, Pold1, Ddx50, Tardbp, LOC134479297, Exog, Rbm6, Fan1, Xrn2, Rbm42, Rbm26, Rpp25l, Igf2bp1, Hdlbpl2, Pabpc4, Rtel1, LOC100361866, Parn, Sfpq, Ang2, Snrnp35, Pabpc6, Ppargc1a,
Hemk2, Ear1, Zfhx4, Dhx16, Msi1, Ddx49, Sart3, Upf3a, Fubp3, Trex1, Tia1, Zcchc12, Elavl2, R3hdm4, Zcchc3, Eif2s1, Isg20l3, Srbd1, Mterf4, Hnrnpa0, Zfp534l1, Rbfox2, Zgpat, Ago2, Rbm15,
Gpatch1, Larp4, Tdrd12, Rcan1, AC105531.1, Wrn, Eef1akmt1, Ddx47, Tsn, Mettl4, Smptb, Rexo4, Mtrex, Tmem63a, Hdlbpl1, Zfp697, Ddx23, Hnrnpdl, Zfhx3, Hnrnph3, Ppil4, Ago3, Slirp, ENSRNOG00000069815, Elavl3,
Polr3k, Polr1h, Pabpc1l, Hnrnpf, Enpp3, Son, Nol8, Srsf2, Cpsf7, Celf4, Eri3, Pdcd11, Ddx3x, Dazl, Sugp2, Enox1, Ppargc1b, Eif3g, Ncbp2, Rbm10, Rbm12, Khdrbs2, Dhx8, Rcan3, Cpeb2,
Pola1, Hfm1, Spag7, Tnrc6b, Ralyl, Rbms1, Tigd4, Dbf4, Matr3-ps2, Pabpc1, Ddb1, Poln, Rbm7, Endod1, Rev3l, Nxf5, Rbm41, Raver1, Cnot7, Ddx19a, Ankrd17, Peg10, Ddx41, Rbpms2, Helq,
Rps18, Boll, Ercc2, Srsf1, Elavl1, Ascc1, Rbm44, Rbm24, Srsf10, Gpatch2, Ddx39a, Aen, Mcm3ap, Ddx21, Cpeb3, ENSRNOG00000068845, Dhx34, Blm, Rbm34, R3hdm2, Tcea3, Eri2, Acin1, Arpp21, R3hcc1,
Setd1b, Eif4b, Ddx5, Zfp385c, Cenpb, Ddx3, Tigd3, Jrkl, Ciz1, Ago1, Rbm3, Tcea2, Larp7, ENSRNOG00000069830, LOC134483964, Exd1, Poldip3, Exosc1, Pan2, Zcchc13, Nxf3, Haus3, Cnot4, Bicc1, Gpatch11,
Srrt, Ddx3y, Eif3b, Tial1, Cpsf6, Rnase2, Mex3a, Kars1, Nr0b1, Polr2i, Sf3a2, Ddx51, LOC120102832, Dnajc17l1, Igf2bp2, Snrpa, Zfp318

Genes annotated directly: enables, IEA; ISO (5):
Tbk1, Samhd1, Sult2b1, Kdm5b, Pa2g4

Genes annotated directly: enables, IEA; IBA (4):
Ybx1, Ybx1l1, Ybx2, Ybx3

Genes annotated directly: enables, ISO (17):
Ascl1, Ctnnb1, Dot1l, Ets1, Foxa2, Foxo1, Foxo4, Hils1, Hmga2, Hmgb1, Impdh1, Lef1, Mecp2, Pparg, Rybp, Tdg, Uhrf1
